# extracellular matrix binding

Organism: Mus musculus
Source: Gene Ontology annotations
Aspect: molecular function
Evidence codes: IBA biological aspect of ancestor; IDA direct assay; IEA electronic annotation; IMP mutant phenotype; ISO sequence orthology; ISS sequence or structural similarity

Binding to a component of the extracellular matrix.

Genes annotated directly (30):
- Vtn (vitronectin): enables, IDA PMID:18757743; IBA
- Ccn1 (cellular communication network factor 1): enables, IDA PMID:18757743
- Smoc1 (SPARC related modular calcium binding 1): enables, IDA PMID:18757743; IEA; IBA
- Thsd1 (thrombospondin, type I, domain 1): enables, ISS; ISO
- Itga2b (integrin alpha 2b): enables, IMP PMID:15031111
- Ssc5d (scavenger receptor cysteine rich family, 5 domains): enables, IDA PMID:21217009
- Itgav (integrin alpha V): enables, IEA; ISO
- Eln (elastin): enables, IDA PMID:18757743
- Thbs1 (thrombospondin 1): enables, IDA PMID:18757743; IEA
- Spock2 (sparc/osteonectin, cwcv and kazal-like domains proteoglycan 2): enables, IDA PMID:18757743
- Bgn (biglycan): enables, IDA PMID:18757743
- Dmp1 (dentin matrix protein 1): enables, IDA PMID:18757743; IBA
- Spp1 (secreted phosphoprotein 1): enables, IDA PMID:18757743
- Smoc2 (SPARC related modular calcium binding 2): enables, IBA
- Dcn (decorin): enables, IDA PMID:18757743
- Clec14a (C-type lectin domain family 14, member a): enables, IBA
- Olfml2b (olfactomedin-like 2B): enables, IDA PMID:15836428
- Vegfa (vascular endothelial growth factor A): enables, IDA PMID:17626017
- Adgrg1 (adhesion G protein-coupled receptor G1): enables, IDA PMID:18509043
- Fbln2 (fibulin 2): enables, IDA PMID:18757743; IBA
- Olfml2a (olfactomedin-like 2A): enables, IDA PMID:15836428
- Itgb3 (integrin beta 3): enables, IEA; ISO
- Zan (zonadhesin): enables, ISO
- Adamts5 (ADAM metallopeptidase with thrombospondin type 1 motif 5): enables, IDA PMID:24220035
- Cd248 (CD248 antigen, endosialin): enables, IDA (occurs in endothelial cell) PMID:22740442; IBA
- Sparc (secreted acidic cysteine rich glycoprotein): enables, IDA PMID:18757743
- Adgrg6 (adhesion G protein-coupled receptor G6): enables, ISS
- Adamts15 (ADAM metallopeptidase with thrombospondin type 1 motif 15): enables, IDA PMID:24220035
- Tgfbi (transforming growth factor, beta induced): enables, IDA PMID:18757743
- Nid1 (nidogen 1): enables, IDA PMID:18757743

Further genes annotated to more specific terms (39):
- 2300002M23Rik (RIKEN cDNA 2300002M23 gene)
- Ache (acetylcholinesterase)
- Adam9 (ADAM metallopeptidase domain 9)
- Adamtsl2 (ADAMTS-like 2)
- Adamtsl5 (ADAMTS-like 5)
- Agrn (agrin)
- Ambp (alpha 1 microglobulin/bikunin precursor)
- Anxa2 (annexin A2)
- B4galt1 (UDP-Gal:betaGlcNAc beta 1,4- galactosyltransferase, polypeptide 1)
- Bcam (basal cell adhesion molecule)
- Chadl (chondroadherin-like)
- Ctss (cathepsin S)
- Dag1 (dystroglycan 1)
- Fkrp (fukutin related protein)
- Gpc1 (glypican 1)
- Itga2 (integrin alpha 2)
- Itga3 (integrin alpha 3)
- Itga6 (integrin alpha 6)
- Itga7 (integrin alpha 7)
- Itga9 (integrin alpha 9)
- Itgb1 (integrin beta 1 (fibronectin receptor beta))
- Lgals1 (lectin, galactose binding, soluble 1)
- Lgals3 (lectin, galactose binding, soluble 3)
- Lrrc15 (leucine rich repeat containing 15)
- Ltbp1 (latent transforming growth factor beta binding protein 1)
- Ltbp2 (latent transforming growth factor beta binding protein 2)
- Lypd3 (Ly6/Plaur domain containing 3)
- Mfap5 (microfibrillar associated protein 5)
- Nucleolin (nucleolin multifunctional protein)
- Plekha2 (pleckstrin homology domain containing A2)
- Polr2a (polymerase (RNA) II (DNA directed) polypeptide A)
- Pxdn (peroxidasin)
- Rpsa (ribosomal protein SA)
- Shh (sonic hedgehog signaling molecule)
- Slit2 (slit guidance ligand 2)
- Thbs4 (thrombospondin 4)
- Tinagl1 (tubulointerstitial nephritis antigen-like 1)
- Tnxb (tenascin XB)
- Vwa1 (von Willebrand factor A domain containing 1)

Identifier: GO:0050840
Synonyms: extracellular matrix constituent binding
Parent terms: is a binding
Child terms with annotated genes: laminin binding (32); bone sialoprotein binding (1); microfibril binding (7); collagen fibril binding (3)
